Set: polycomb
Species: Homo sapiens
Database: Harmonizome dataset GeneRIF Biological Term Annotations
Set type: biological term
Association: gene-biological term associations from literature-supported statements describing functions of genes
Measurement: association by literature curation

Genes (75):
- BCOR (BCL6 corepressor)
- HBA2 (hemoglobin subunit alpha 2)
- HOTAIR (HOX transcript antisense RNA)
- USP7 (ubiquitin specific peptidase 7)
- RUNX3 (RUNX family transcription factor 3)
- BMI1 (BMI1 proto-oncogene, polycomb ring finger)
- RNF2 (ring finger protein 2)
- CBX8 (chromobox 8)
- JDP2 (Jun dimerization protein 2)
- CDKN2B-AS1 (CDKN2B and CDKN2A antisense cis and trans regulatory RNA 1)
- LINC-PINT (long independently transcribed non-coding RNA, p53 induced transcript)
- YY1 (YY1 transcription factor)
- SUZ12 (SUZ12 polycomb repressive complex 2 subunit)
- TP53 (tumor protein p53)
- HOXA6 (homeobox A6)
- RNF111 (ring finger protein 111)
- PHC3 (polyhomeotic homolog 3)
- CEBPD (CCAAT enhancer binding protein delta)
- BAP1 (BRCA1 associated deubiquitinase 1)
- TP73 (tumor protein p73)
- MYC (MYC proto-oncogene, bHLH transcription factor)
- EED (embryonic ectoderm development)
- TRPM7 (transient receptor potential cation channel subfamily M member 7)
- CDKN2A (cyclin dependent kinase inhibitor 2A)
- PCGF1 (polycomb group ring finger 1)
- KDM5B (lysine demethylase 5B)
- CUL3 (cullin 3)
- PCDH7 (protocadherin 7)
- SMAD2 (SMAD family member 2)
- PTN (pleiotrophin)
- PAX5 (paired box 5)
- SMAD3 (SMAD family member 3)
- APTR (Alu-mediated CDKN1A/p21 transcriptional regulator)
- ASH1L (ASH1 like histone lysine methyltransferase)
- KDM1A (lysine demethylase 1A)
- USP11 (ubiquitin specific peptidase 11)
- MBD1 (methyl-CpG binding domain protein 1)
- CASP9 (caspase 9)
- SS18 (SS18 subunit of BAF chromatin remodeling complex)
- STAT2 (signal transducer and activator of transcription 2)
- CTCF (CCCTC-binding factor)
- HOXA9 (homeobox A9)
- ZBTB16 (zinc finger and BTB domain containing 16)
- SMARCA1 (SNF2 related chromatin remodeling ATPase 1)
- CDKN2B (cyclin dependent kinase inhibitor 2B)
- DNMT3B (DNA methyltransferase 3 beta)
- KDM2B (lysine demethylase 2B)
- MAPK1 (mitogen-activated protein kinase 1)
- MEN1 (menin 1)
- CASP3 (caspase 3)
- SPOP (speckle type BTB/POZ protein)
- NEWENTRY
- CBX7 (chromobox 7)
- L3MBTL1 (L3MBTL histone methyl-lysine binding protein 1)
- ID1 (inhibitor of DNA binding 1)
- EZH2 (enhancer of zeste 2 polycomb repressive complex 2 subunit)
- UBE3A (ubiquitin protein ligase E3A)
- MALAT1 (metastasis associated lung adenocarcinoma transcript 1)
- CXCR4 (C-X-C motif chemokine receptor 4)
- ATM (ATM serine/threonine kinase)
- ELK1 (ETS transcription factor ELK1)
- H3-3A (H3.3 histone A)
- MIR214 (microRNA 214)
- NFE2L1 (NFE2 like bZIP transcription factor 1)
- PHF1 (PHD finger protein 1)
- VCP (valosin containing protein)
- FGFR3 (fibroblast growth factor receptor 3)
- CDKN1A (cyclin dependent kinase inhibitor 1A)
- TUG1 (taurine up-regulated 1)
- MYCN (MYCN proto-oncogene, bHLH transcription factor)
- CBX4 (chromobox 4)
- SLC22A1 (solute carrier family 22 member 1)
- HTT (huntingtin)
- BCL6 (BCL6 transcription repressor)
- REST (RE1 silencing transcription factor)
